Otitis Media with Effusion
Rattus norvegicus, Rat Genome Database disease ontology annotations

Inflammation of the middle ear with a clear pale yellow-colored transudate.

Identifier: DOID:9008821
Synonyms: Middle Ear Effusion; Secretory Otitis Media; Serous Otitis Media
Parent terms: is a otitis media
Evidence codes: IEP expression pattern; IMP mutant phenotype; ISO sequence orthology

Genes annotated directly (25):
- Ptafr (platelet-activating factor receptor): treatment, ISO PMID:14759570
- Il4 (interleukin 4): IEP PMID:18975780
- Kdr (kinase insert domain receptor): IEP PMID:12875575
- Scnn1b (sodium channel epithelial 1 subunit beta): IEP PMID:19732969
- Chd7 (chromodomain helicase DNA binding protein 7): ISO from ClinVar
- Ltf (lactotransferrin): treatment, ISO PMID:21079169
- Scnn1a (sodium channel epithelial 1 subunit alpha): IEP PMID:19732969
- Ifng (interferon gamma): ISO PMID:15938212; ISO PMID:16055981
- Tnf (tumor necrosis factor): ISO PMID:18568516
- Il1b (interleukin 1 beta): ISO PMID:18568516
- Tlr2 (toll-like receptor 2): ISO PMID:22336013
- Oxgr1 (oxoglutarate receptor 1): ISO PMID:23200873
- Muc5ac (mucin 5AC, oligomeric mucus/gel-forming): ISO PMID:20713760; ISO PMID:22336013
- Il4r (interleukin 4 receptor): treatment, IMP PMID:12297806; ISO PMID:12297806
- Ankrd11 (ankyrin repeat domain 11): ISO from ClinVar PMID:25413698
- Gusb (glucuronidase, beta): ISO PMID:2837976
- Serpina1 (serpin family A member 1): ISO PMID:2454602
- Glb1 (galactosidase, beta 1): ISO PMID:2837976
- C3 (complement C3): disease progression, ISO PMID:11037838
- Tlr4 (toll-like receptor 4): ISO PMID:22336013
- Vegfa (vascular endothelial growth factor A): IEP PMID:22907120
- Flt1 (Fms related receptor tyrosine kinase 1): IEP PMID:12875575
- Scnn1g (sodium channel epithelial 1 subunit gamma): IEP PMID:19732969
- A2m (alpha-2-macroglobulin): ISO PMID:2454602
- Muc5b (mucin 5B, oligomeric mucus/gel-forming): ISO PMID:16540890; ISO PMID:22336013
